X-linked properdin deficiency
Homo sapiens, Rat Genome Database disease ontology annotations

A complement deficiency characterized by decreased plasma levels of complement factor properdin and increased susceptibility to Neisseria species infections that has material basis in homozygous or hemizygous mutation in PFC on chromosome Xp11.23.

Identifier: DOID:0111768
Synonyms: CFPD; CFP-RELATED CONDITION; complement factor properdin deficiency; PFD; properdin deficiency, type 1; Properdin Deficiency, Type I
Parent terms: is a X-linked recessive disease; is a complement deficiency
Evidence codes: EXP inferred from experiment; IAGP association of genotype and phenotype

Genes annotated directly (1):
- CFP (complement factor properdin): EXP from CTD PMID:10909851; IAGP from ClinVar; IAGP from OMIM; 3 more
